PMC10236829-12885 2023 10961 MOESM4 ESM.pdf-14-MYB MYB
Homo sapiens, Enrichr library Rummagene transcription factors

Study: PMC10236829
Set type: gene sets mined from supplementary tables of open-access papers
Resource: https://rummagene.com/

Genes (11):
- GATA6 (GATA binding protein 6)
- KDM3A (lysine demethylase 3A)
- MDM2 (MDM2 proto-oncogene)
- NKX2-1 (NK2 homeobox 1)
- PTAFR (platelet activating factor receptor)
- RELA (RELA proto-oncogene, NF-kB subunit)
- STAT1 (signal transducer and activator of transcription 1)
- SUZ12 (SUZ12 polycomb repressive complex 2 subunit)
- SYK (spleen associated tyrosine kinase)
- TBXT (T-box transcription factor T)
- TRAP1 (TNF receptor associated protein 1)
